photoreceptor cell axon guidance (GO:0072499)
Drosophila melanogaster, FlyEnrichr library GO Biological Process 2018

Set type: genes annotated to a Gene Ontology biological process

Genes (27):
Abi, Abl, beta-Spec, Cam, caps, capt, chif, DIP-gamma, dpr11, dysc, erm, eya, Fas2, gogo, hts, jbug, Lis-1, Moe, Nrg, Nrk, otk, peb, robo1, Tig, Unc-115a,
Vav, wgn
